# GLIS1 human tf ARCHS4 coexpression

Organism: Homo sapiens
Source: Enrichr library ARCHS4 TFs Coexp
Set type: genes whose expression correlates most with the named gene across public RNA-seq samples
Resource: http://amp.pharm.mssm.edu/archs4

Genes (299):
ABL1, ACTA2, ACTN1, ADAM33, ADAM9, ADAMTS1, ADAMTS12, ADAMTS2, ADAMTSL1, ADGRA2, AFAP1, AHDC1, AKT1S1, ALDH1L2, AMOTL2, ANGPTL2, ANKRD52, ANTXR1, ANXA2, ANXA5, AP2A1, AP2M1, ARHGAP23, ARHGEF17, ARMC12,
ARSJ, ATOH8, ATP2B4, B3GNT9, B4GALT2, BCAR1, BGN, BMP1, BNC2, CALD1, CALU, CAPN2, CAV1, CAVIN1, CCDC102B, CCDC80, CCDC9B, CCN1, CCN2, CD151, CD248, CDC42EP1, CDH11, CEMIP, CEP164,
CERCAM, CHPF, CHST3, CHSY3, CITED2, CKAP4, CLEC3B, CLIC4, CLMP, COL12A1, COL16A1, COL1A1, COL1A2, COL4A2, COL5A1, COL5A2, COL6A1, COL6A2, COL6A3, COL8A1, COPZ2, CREB3L1, CREB3L2, CRIM1, CRTAP,
CSPG4, CSRP1, CTHRC1, CTIF, CYB5R3, CYTH3, DAB2, DDR2, DKK3, DLC1, EDNRA, EFEMP2, EGFL6, EHD2, EMILIN1, EPS8, EVA1A, EVC, EXT1, EXT2, FAM114A1, FBLN2, FBLN5, FBN1, FBXL7,
FERMT2, FGFRL1, FHL2, FKBP10, FKBP9, FLNA, FN1, FOXC2, FOXD1, FRMD6, FSTL1, FSTL3, FZD2, GALNT10, GALNT2, GAS6, GNG12, GPC1, GPR176, GPX8, GREM1, HDLBP, HEG1, HEYL, HOMER1,
HTRA1, IGFBP4, IGFBP7, IKBIP, ITGA11, ITGA3, ITGA5, ITGB1, ITGB5, ITGBL1, JMY, KANK2, KCNMA1, KDELR3, KIRREL1, LAMA4, LAMB1, LAMB2, LAMC1, LAYN, LGALS1, LIMA1, LMF2, LMNA, LOX,
LOXL2, LPAR1, LRP1, LTBP1, LTBP2, LTBP3, LZTS2, MAP4, MARVELD1, MFAP4, MFGE8, MICAL2, MMP14, MMP2, MRC2, MRGPRF, MTCL1, MXRA7, MXRA8, MYH9, MYL9, MYLK, MYO1C, MYOF, NACC2,
NBL1, NCOR2, NDST1, NFATC4, NFIC, NGF, NIBAN2, NID1, NID2, NNMT, NRP1, NT5E, NTN4, OLFML2A, OR2A7, OSMR, P3H1, P3H3, P4HA2, P4HB, PALLD, PAMR1, PARVA, PCDH18, PCDHGA11,
PCDHGA12, PCDHGB5, PCOLCE, PDGFRB, PDLIM4, PDLIM7, PHLDA3, PHLDB1, PIP5K1C, PLBD2, PLOD1, PLOD2, PLOD3, POFUT2, PRRX1, PRRX2, PTK7, PTPN14, PXDC1, PXDN, QSOX1, RAB11FIP5, RAI14, RARG, RCN3,
RECK, RHOC, RIN1, RPS6KA2, RRAS, RRBP1, SCARA3, SCARF2, SDF4, SEC24D, SEC61A1, SELENOM, SELENON, SEPTIN10, SEPTIN11, SERPINH1, SH3BP4, SH3PXD2A, SHC1, SIX2, SLC12A4, SLC39A13, SLC39A7, SLC4A2, SMPD1,
SMTN, SNAI2, SNX33, SORBS3, SPARC, SPOCD1, SPOCK1, SSC5D, STARD13, STC2, SYDE1, SYNJ2, TAGLN, TAX1BP3, TBX15, TBX3, TEAD1, TGFB1I1, TGFBI, THBS1, THBS2, THY1, TIMP2, TMEM119, TMEM184B,
TMEM214, TNMD, TNS2, TNS3, TPM2, TPM4, TRAM2, TSPAN4, TSPAN9, TUBB6, TWIST1, TWIST2, TWSG1, UBTD1, VASN, VCL, VEGFC, VIM, WNT5A, WNT5B, WWTR1, ZBTB47, ZCCHC24, ZNF469
